Organism: Homo sapiens
Source: miEAA, NPInter precursor

microRNAs (2):
hsa-mir-181c, hsa-mir-181d

microRNA set: RPI002 004071
